# meiosis

Organism: Drosophila melanogaster
Source: FlyBase phenotype annotations (phenotypic class, or the anatomical structure affected)

Genes whose perturbation gives this phenotype (27):
- Axs (Abnormal X segregation): Axs<D> (female) PMID:11260265
- east (enhanced adult sensory threshold): east<hop-7> (male) PMID:12665554
- eff (effete): eff<tre1> (male) PMID:9106658; eff<tre2> (male) PMID:9106658
- fsl: fsl<1> PMID:12654903; fsl<2> PMID:12654903
- mei(2)yh92: mei(2)yh92<1>
- mei-1029 (meiotic 1029): mei-1029<1> PMID:6420228
- mei-1946 (meiotic 1946): mei-1946<1> PMID:6420228
- mei-1966 (meiotic 1966): mei-1966<1> PMID:6420228
- mei-218 (meiotic 218): mei-218<6> (female) PMID:11260265
- mei-2185 (meiotic 2185): mei-2185<1> PMID:6420228
- mei-2199 (meiotic 2199): mei-2199<1> PMID:6420228
- mei-2220 (meiotic 2220): mei-2220<1> PMID:6420228
- mei-2245 (meiotic 2245): mei-2245<1> PMID:6420228
- mei-2439 (meiotic 2439): mei-2439<1> PMID:6420228
- mei-2593 (meiotic 2593): mei-2593<1> PMID:6420228
- mei-2606 (meiotic 2606): mei-2606<1> PMID:6420228
- Mps1 (Monopolar spindle 1): Mps1<ald-1> PMID:15823541; Mps1<GS13084> PMID:15823541
- ms(1)RD7 (male sterile (1) RD7): ms(1)RD7<1> PMID:407115
- ncd (non-claret disjunctional): ncd<7> PMID:1691829; ncd<1> PMID:1691829; ncd<D> PMID:1522143; 2 more
- nod (no distributive disjunction): nod<4> PMID:1522143; nod<DTW> (female) PMID:11260265
- ord (orientation disruptor): ord<ys91> (male) PMID:15126399
- sbr (small bristles): sbr<10> PMID:11517758
- snowballs (snowballs): snowballs<1>
- spn-E (spindle E): spn-E<1> (male) PMID:11513298; spn-E<hls-03987> PMID:11513298; spn-E<2> PMID:11513298; 1 more
- Su(var)205 (Suppressor of variegation 205): Su(var)205<5> (male) PMID:9844626; Su(var)205<4> (male) PMID:9844626
- Syx13 (Syntaxin 13): Syx13<ff16> (male) PMID:11732848
- wisp (wispy): wisp<14-1299> PMID:10747060; wisp<12-3147> PMID:10747060; wisp<11-600> PMID:10747060
